# FES (FES proto-oncogene, tyrosine kinase)

Organism: Homo sapiens
Source: KEA3, STRING.bind library
Content: physical partners from STRING

Interacting proteins (50):
- A1BG-AS1 (A1BG antisense RNA 1)
- ABL1 (ABL proto-oncogene 1, non-receptor tyrosine kinase)
- BIRC6 (baculoviral IAP repeat containing 6)
- BUB1B-PAK6 (BUB1B-PAK6 readthrough)
- CASK (calcium/calmodulin dependent serine protein kinase)
- CDC42 (cell division cycle 42)
- CRMP1 (collapsin response mediator protein 1)
- DLG5 (discs large MAGUK scaffold protein 5)
- DPYSL2 (dihydropyrimidinase like 2)
- DPYSL3 (dihydropyrimidinase like 3)
- DPYSL4 (dihydropyrimidinase like 4)
- DPYSL5 (dihydropyrimidinase like 5)
- FRK (fyn related Src family tyrosine kinase)
- FYN (FYN proto-oncogene, Src family tyrosine kinase)
- GRID2IP (Grid2 interacting protein)
- HSP90AA1 (heat shock protein 90 alpha family class A member 1)
- HSP90AB1 (heat shock protein 90 alpha family class B member 1)
- IGDCC3 (immunoglobulin superfamily DCC subclass member 3)
- IL2RG (interleukin 2 receptor subunit gamma)
- IL4 (interleukin 4)
- IL4R (interleukin 4 receptor)
- IRS2 (insulin receptor substrate 2)
- JAK1 (Janus kinase 1)
- JAK3 (Janus kinase 3)
- KIT (KIT proto-oncogene, receptor tyrosine kinase)
- LNX1 (ligand of numb-protein X 1)
- MAGI3 (membrane associated guanylate kinase, WW and PDZ domain containing 3)
- NRP1 (neuropilin 1)
- PAK1 (p21 (RAC1) activated kinase 1)
- PAK2 (p21 (RAC1) activated kinase 2)
- PAK3 (p21 (RAC1) activated kinase 3)
- PAK4 (p21 (RAC1) activated kinase 4)
- PAK5 (p21 (RAC1) activated kinase 5)
- PATJ (PATJ crumbs cell polarity complex component)
- PDZD2 (PDZ domain containing 2)
- PLXNA1 (plexin A1)
- PLXNA2 (plexin A2)
- PLXNA3 (plexin A3)
- PLXNA4 (plexin A4)
- PRAM1 (PML-RARA regulated adaptor molecule 1)
- RAC1 (Rac family small GTPase 1)
- RAC2 (Rac family small GTPase 2)
- RAC3 (Rac family small GTPase 3)
- RND1 (Rho family GTPase 1)
- SEMA3A (semaphorin 3A)
- SGK3 (serum/glucocorticoid regulated kinase family member 3)
- SPI1 (Spi-1 proto-oncogene)
- SRC (SRC proto-oncogene, non-receptor tyrosine kinase)
- TRAP1 (TNF receptor associated protein 1)
- YES1 (YES proto-oncogene 1, Src family tyrosine kinase)
